Gene list: acetyltransferase activity (GO:0016407)
Species: Caenorhabditis elegans
Database: WormEnrichr library GO Molecular Function AutoRIF
Set type: genes linked to the term through PubMed papers that mention both

Genes (34):
- acl-8 (Phospholipid/glycerol acyltransferase domain-containing protein)
- acl-9 (Phospholipid/glycerol acyltransferase domain-containing protein)
- ajm-1 (Apical junction molecule;Apical junction molecule ajm-1)
- ard-1 (3-hydroxyacyl-CoA dehydrogenase;3-hydroxyacyl-CoA dehydrogenase type-2)
- atat-2 (Alpha-tubulin N-acetyltransferase 2)
- bus-18 (Lysophosphatidylinositol acyltransferase 10)
- cbp-1 (Protein cbp-1)
- cep-1 (Transcription factor cep-1)
- cysl-1 (Cysteine synthase 1)
- cysl-2 (Bifunctional L-3-cyanoalanine synthase/cysteine synthase)
- cysl-3 (Cysteine synthase 3)
- cysl-4 (Cysteine synthase)
- daf-16 (Forkhead box protein O)
- daf-2 (Insulin-like receptor subunit beta;Protein kinase domain-containing protein;receptor protein-tyrosine kinase)
- daf-31 (N-alpha-acetyltransferase daf-31)
- dhs-25 ((3R)-3-hydroxyacyl-CoA dehydrogenase)
- egl-1 (Programmed cell death activator egl-1)
- egl-9 (Hypoxia-inducible factor prolyl hydroxylase)
- elo-2 (Long chain fatty acid elongase 2)
- hif-1 (Hypoxia-inducible factor 1;PAS domain-containing protein)
- hmgs-1 (Hydroxymethylglutaryl-CoA synthase)
- ipla-1 (Intracellular phospholipase A1)
- K07C5.2 (NADP-dependent oxidoreductase domain-containing protein)
- lin-3 (EGF-like domain-containing protein;Protein lin-3)
- mec-12 (Detyrosinated tubulin alpha-3 chain)
- mecr-1 (Enoyl-)
- mls-1 (T-box transcription factor mls-1)
- mys-2 (Histone acetyltransferase)
- natc-1 (Protein MAK10 homolog)
- prmt-5 (Protein arginine N-methyltransferase 5)
- sir-2.4 (NAD-dependent protein deacetylase sir-2.4)
- sumv-1 (Protein sumv-1)
- sumv-2 (Protein sumv-2)
- ulp-4 (Ubiquitin-like protease 4)
